microRNA set: TUBB
Species: Homo sapiens
Database: miEAA, NPInter mature

microRNAs (140):
- hsa-miR-103a-2-5p
- hsa-miR-107
- hsa-miR-1180-3p
- hsa-miR-1208
- hsa-miR-124-3p
- hsa-miR-126-3p
- hsa-miR-1260a
- hsa-miR-1265
- hsa-miR-127-3p
- hsa-miR-1270
- hsa-miR-1304-5p
- hsa-miR-1305
- hsa-miR-1321
- hsa-miR-1323
- hsa-miR-141-3p
- hsa-miR-143-3p
- hsa-miR-149-3p
- hsa-miR-150-3p
- hsa-miR-15a-3p
- hsa-miR-15b-3p
- hsa-miR-16-1-3p
- hsa-miR-16-2-3p
- hsa-miR-181a-3p
- hsa-miR-181b-5p
- hsa-miR-181c-3p
- hsa-miR-181d-5p
- hsa-miR-182-3p
- hsa-miR-1827
- hsa-miR-185-3p
- hsa-miR-186-3p
- hsa-miR-188-3p
- hsa-miR-1912-3p
- hsa-miR-193b-3p
- hsa-miR-195-3p
- hsa-miR-200a-3p
- hsa-miR-200b-3p
- hsa-miR-200c-3p
- hsa-miR-204-5p
- hsa-miR-208a-3p
- hsa-miR-208b-3p
- hsa-miR-211-5p
- hsa-miR-216a-3p
- hsa-miR-219a-1-3p
- hsa-miR-24-1-5p
- hsa-miR-24-2-5p
- hsa-miR-25-3p
- hsa-miR-27a-3p
- hsa-miR-28-3p
- hsa-miR-3065-3p
- hsa-miR-3116
- hsa-miR-3120-3p
- hsa-miR-3121-3p
- hsa-miR-3125
- hsa-miR-3139
- hsa-miR-3140-3p
- hsa-miR-3153
- hsa-miR-3160-3p
- hsa-miR-3163
- hsa-miR-3164
- hsa-miR-3167
- hsa-miR-3169
- hsa-miR-3174
- hsa-miR-3180-3p
- hsa-miR-3187-3p
- hsa-miR-3188
- hsa-miR-3196
- hsa-miR-3197
- hsa-miR-3199
- hsa-miR-32-3p
- hsa-miR-320b
- hsa-miR-320c
- hsa-miR-324-3p
- hsa-miR-326
- hsa-miR-330-3p
- hsa-miR-337-3p
- hsa-miR-338-3p
- hsa-miR-339-3p
- hsa-miR-345-5p
- hsa-miR-361-3p
- hsa-miR-369-3p
- hsa-miR-371a-3p
- hsa-miR-421
- hsa-miR-422a
- hsa-miR-424-3p
- hsa-miR-4251
- hsa-miR-4260
- hsa-miR-4262
- hsa-miR-4269
- hsa-miR-4271
- hsa-miR-4272
- hsa-miR-4283
- hsa-miR-4287
- hsa-miR-429
- hsa-miR-4293
- hsa-miR-4301
- hsa-miR-432-3p
- hsa-miR-4329
- hsa-miR-450b-3p
- hsa-miR-455-3p
- hsa-miR-491-3p
- hsa-miR-495-3p
- hsa-miR-497-3p
- hsa-miR-503-5p
- hsa-miR-505-3p
- hsa-miR-515-3p
- hsa-miR-516b-3p
- hsa-miR-519e-3p
- hsa-miR-520a-3p
- hsa-miR-525-3p
- hsa-miR-544b
- hsa-miR-545-3p
- hsa-miR-548o-3p
- hsa-miR-5688
- hsa-miR-571
- hsa-miR-573
- hsa-miR-583
- hsa-miR-595
- hsa-miR-605-5p
- hsa-miR-609
- hsa-miR-615-3p
- hsa-miR-620
- hsa-miR-623
- hsa-miR-625-3p
- hsa-miR-628-3p
- hsa-miR-633
- hsa-miR-642a-5p
- hsa-miR-646
- hsa-miR-651-5p
- hsa-miR-659-3p
- hsa-miR-708-3p
- hsa-miR-759
- hsa-miR-760
- hsa-miR-765
- hsa-miR-769-3p
- hsa-miR-876-3p
- hsa-miR-877-3p
- hsa-miR-892a
- hsa-miR-92a-2-5p
- hsa-miR-93-3p
- hsa-miR-98-5p
